T68-Liver Female 2W
Rattus norvegicus, Enrichr library MoTrPAC 2023

Set type: genes responding to endurance training in rat tissues
Resource: https://motrpac-data.org/

Up-regulated or higher (7):
AABR07029963.1 AABR07047899.1 AC141220.4 Atxn1l Ccdc126 Cpne1 Gns

Down-regulated or lower (5):
- Egln3 (egl-9 family hypoxia-inducible factor 3)
- Gpr68 (G protein-coupled receptor 68)
- Lrtm2 (leucine rich repeat transmembrane protein 2)
- Mfap4 (microfibril associated protein 4)
- Ptp4a1 (protein tyrosine phosphatase 4A1)
